Set: Cardiofaciocutaneous syndrome
Species: Homo sapiens
Database: Enrichr library Rare Diseases AutoRIF ARCHS4 Predictions
Set type: genes associated with a disease
Resource: https://amp.pharm.mssm.edu/geneshot/

Genes (200):
ABL1, ACIN1, ADAR, ADIPOR2, AFF4, AHCTF1, ANKRD17, ANKRD52, AP2B1, ARFGEF2, ARHGAP21, ARHGAP35, ARHGEF11, ARHGEF12, ATN1, ATP2A2, ATRN, ATXN1L, ATXN7L3, BIRC6, BLTP1, BLTP2, CAMSAP2, CANX, CAPRIN1,
CCAR2, CDC42BPB, CHD4, CKAP5, CLTC, CNOT1, CPSF7, CREBBP, CTNND1, DDB1, DDI2, DDX17, DDX42, DENND5A, DHX9, DIDO1, DIP2B, DST, DVL3, DYNC1H1, DYNLL2, ECPAS, EEF2, EIF3A, EIF3B,
EIF4B, EIF4G1, EP300, EP400, ERBIN, FAM168A, FAM168B, FEM1B, FUBP3, GBF1, GCN1, GLUD1, GNB1, GPR107, GSK3B, GTF2I, GTF2IP4, GTF3C1, HCFC1, HDLBP, HECTD1, HECTD4, HERC2, HIPK2, HIRA,
HNRNPL, HNRNPU, HNRNPUL1, HNRNPUL2, HTT, HUWE1, ICE1, IGF2R, ILF3, ILRUN, INCENP, IPO7, KDM3B, KDM5C, KHSRP, KIF13A, KIF1C, KIF5B, KPNB1, LARP1, LMNB1, LMTK2, MACF1, MAP4, MCM3AP,
MDN1, MED13, MED13L, MFN2, MINK1, MPRIP, MTCL2, MTOR, NACC2, NCKAP1, NCOR2, NFE2L1, NOP9, NOTCH2, NR2C2, NSD1, NSD2, NUFIP2, NUMA1, NUP153, NUP205, NUP98, OSBP, PAFAH1B1, PANK3,
PCNX1, PHRF1, PICALM, PIP5K1A, PLCG1, POLR1A, POLR2A, PPP3R1, PRKDC, PRPF8, PRRC2A, PRRC2B, PTPN11, PTPRS, PURB, QKI, RAD23B, RALGAPB, RANBP2, RNF169, SBF1, SEC16A, SFPQ, SKI, SLK,
SMG1, SMG5, SNRNP200, SP1, SPAG9, SPTAN1, SPTBN1, SRCAP, SREBF2, SRRM2, STRN, SUPT6H, TAF15, TAOK1, TAOK2, TASOR2, TCF20, TJP1, TM9SF3, TNKS2, TNPO1, TNPO2, TRAPPC10, TRIO, TRIP12,
TRRAP, UBE3C, UBP1, UBQLN1, UBR4, UBR5, UGGT1, UPF1, USP19, USP24, VPS13D, WDFY3, WDR26, WDR82, WNK1, XPO1, YLPM1, YWHAG, ZC3H7B, ZCCHC14, ZDHHC5, ZFP91, ZFYVE9, ZNF592, ZNF664
